Transcription factor: ZSCAN21 (zinc finger and SCAN domain containing 21)
Species: Homo sapiens
Database: TransmiR v3, ChIP-seq

Level 1: binding at a predicted promoter (13):
hsa-mir-5087 hsa-mir-3185 hsa-let-7e hsa-mir-99b hsa-mir-4521 hsa-mir-6823 hsa-mir-4794 hsa-mir-1296 hsa-mir-125a hsa-mir-4530 hsa-mir-4517 hsa-mir-12136 hsa-mir-1302-3

Level 2: binding at a promoter supported by high-throughput data (7):
hsa-mir-6866, hsa-mir-6505, hsa-mir-4512, hsa-mir-6766, hsa-mir-7106, hsa-mir-555, hsa-mir-3157
